# oxidoreductase activity, acting on the CH-CH group of donors

Organism: Homo sapiens
Source: Gene Ontology annotations
Aspect: molecular function
Evidence codes: IEA electronic annotation; IMP mutant phenotype

Catalysis of an oxidation-reduction (redox) reaction in which a CH-CH group acts as a hydrogen or electron donor and reduces a hydrogen or electron acceptor.

Genes annotated directly (1):
- COX15 (cytochrome c oxidase assembly factor COX15): enables, IMP PMID:12474143

Genes annotated directly: enables, IEA (25):
- ACAD10 (acyl-CoA dehydrogenase family member 10)
- ACAD11 (acyl-CoA dehydrogenase family member 11)
- ACAD8 (acyl-CoA dehydrogenase family member 8)
- ACAD9 (acyl-CoA dehydrogenase family member 9)
- ACADL (acyl-CoA dehydrogenase long chain)
- ACADM (acyl-CoA dehydrogenase medium chain)
- ACADS (acyl-CoA dehydrogenase short chain)
- ACADSB (acyl-CoA dehydrogenase short/branched chain)
- ACADVL (acyl-CoA dehydrogenase very long chain)
- ACOX1 (acyl-CoA oxidase 1)
- ACOX2 (acyl-CoA oxidase 2)
- ACOX3 (acyl-CoA oxidase 3, pristanoyl)
- ACOXL (acyl-CoA oxidase like)
- DHODH (dihydroorotate dehydrogenase (quinone))
- DPYD (dihydropyrimidine dehydrogenase)
- GCDH (glutaryl-CoA dehydrogenase)
- IVD (isovaleryl-CoA dehydrogenase)
- LBR (lamin B receptor)
- SDHA (succinate dehydrogenase complex flavoprotein subunit A)
- SRD5A1 (steroid 5 alpha-reductase 1)
- SRD5A2 (steroid 5 alpha-reductase 2)
- SRD5A3 (steroid 5 alpha-reductase 3)
- TECR (trans-2,3-enoyl-CoA reductase)
- TECRL (trans-2,3-enoyl-CoA reductase like)
- TM7SF2 (transmembrane 7 superfamily member 2)

Further genes annotated to more specific terms (35):
- ACAA1 (acetyl-CoA acyltransferase 1)
- AKR1C1 (aldo-keto reductase family 1 member C1)
- AKR1C2 (aldo-keto reductase family 1 member C2)
- AKR1C3 (aldo-keto reductase family 1 member C3)
- AKR1D1 (aldo-keto reductase family 1 member D1)
- BDH2 (3-hydroxybutyrate dehydrogenase 2)
- BLVRA (biliverdin reductase A)
- BLVRB (biliverdin reductase B)
- CPOX (coproporphyrinogen oxidase)
- CRAT (carnitine O-acetyltransferase)
- CYP2S1 (cytochrome P450 family 2 subfamily S member 1)
- DECR1 (2,4-dienoyl-CoA reductase 1)
- DECR2 (2,4-dienoyl-CoA reductase 2)
- DHCR24 (24-dehydrocholesterol reductase)
- DHCR7 (7-dehydrocholesterol reductase)
- DHDH (dihydrodiol dehydrogenase)
- DHRSX (dehydrogenase/reductase X-linked)
- DUS1L (dihydrouridine synthase 1 like)
- DUS2 (dihydrouridine synthase 2)
- DUS3L (dihydrouridine synthase 3 like)
- DUS4L (dihydrouridine synthase 4 like)
- FASN (fatty acid synthase)
- MECR (mitochondrial trans-2-enoyl-CoA reductase)
- PECR (peroxisomal trans-2-enoyl-CoA reductase)
- PPOX (protoporphyrinogen oxidase)
- PTGES2 (prostaglandin E synthase 2)
- PTGR1 (prostaglandin reductase 1)
- PTGR2 (prostaglandin reductase 2)
- PTGR3 (prostaglandin reductase 3)
- RETSAT (retinol saturase)
- RSAD1 (radical S-adenosyl methionine domain containing 1)
- SDHB (succinate dehydrogenase complex iron sulfur subunit B)
- SDHC (succinate dehydrogenase complex subunit C)
- SDHD (succinate dehydrogenase complex subunit D)
- TBXAS1 (thromboxane A synthase 1)

Identifier: GO:0016627
Parent terms: is a oxidoreductase activity
Child terms with annotated genes: succinate dehydrogenase activity (4); dihydroorotate dehydrogenase activity (1); oxidoreductase activity, acting on the CH-CH group of donors, NAD or NADP as acceptor (34); oxidoreductase activity, acting on the CH-CH group of donors, oxygen as acceptor (9); oxidoreductase activity, acting on the CH-CH group of donors, quinone or related compound as acceptor (5); steroid dehydrogenase activity, acting on the CH-CH group of donors (3); all-trans-retinol 13,14-reductase activity (1); oxidoreductase activity, acting on the CH-CH group of donors, with a flavin as acceptor (12); protoporphyrinogen oxidase activity (1)
